KRT72 (Homo sapiens): relations recorded in curated interaction databases

KRT72 interacts with ALB (HPRD) [PMID 15174051]; APOA1 (HPRD) [PMID 15174051]; ARHGAP24 (BioGRID) [PMID 36168627]; ARIH2 (BioGRID) [PMID 31253590]; BLOC1S6 (IntAct/BioGRID) [PMID 32296183]; CFTR (IntAct/BioGRID) [PMID 26618866]; CTSL (HPRD) [PMID 15174051]; CYLD (BioGRID) [PMID 27591049]; EPPK1 (BioGRID) [PMID 33961781]; ESR2 (IntAct) [PMID 25604459]; FBP1 (BioGRID) [PMID 32041737]; FN1 (HPRD) [PMID 15174051]; FYCO1 (BioGRID) [PMID 33961781]; HEXIM1 (BioGRID) [PMID 29845934]; HSPB1 (IntAct/BioGRID) [PMID 25277244]; IGHG1 (HPRD) [PMID 15174051]; IGKC (HPRD) [PMID 15174051]; INA (BioGRID) [PMID 33961781]; KRT13 (IntAct/BioGRID) [PMID 32296183]; KRT14 (IntAct/BioGRID) [PMID 32296183]; KRT15 (IntAct/BioGRID) [PMID 32296183]; KRT16 (IntAct/BioGRID) [PMID 32296183]; KRT17 (BioGRID) [PMID 9630597, 29859926]; KRT18 (BioGRID) [PMID 9630597]; KRT19 (IntAct/BioGRID) [PMID 32296183].
KRT72 interacts with KRT20 (IntAct/BioGRID) [PMID 32296183]; KRT24 (IntAct/BioGRID) [PMID 32296183]; KRT25 (IntAct/BioGRID) [PMID 32296183]; KRT27 (IntAct/BioGRID) [PMID 32296183]; KRT31 (IntAct/BioGRID) [PMID 32296183]; KRT32 (IntAct/BioGRID) [PMID 32296183]; KRT33B (IntAct/BioGRID) [PMID 32296183]; KRT35 (IntAct/BioGRID) [PMID 32296183]; KRT38 (IntAct/BioGRID) [PMID 32296183]; KRT40 (IntAct/BioGRID) [PMID 25416956]; METTL14 (IntAct/BioGRID) [PMID 29507755]; METTL3 (IntAct/BioGRID) [PMID 29507755]; MYO19 (IntAct/BioGRID) [PMID 26496610]; NUMA1 (BioGRID) [PMID 33961781]; RMND5A (BioGRID) [PMID 29911972]; RNF208 (BioGRID) [PMID 31862882]; RYR1 (HPRD) [PMID 15174051]; SERPIND1 (HPRD) [PMID 15174051]; SETX (HPRD) [PMID 15174051]; TF (IntAct/HPRD) [PMID 15174051]; TRIM31 (BioGRID) [PMID 34650049]; TRRAP (IntAct/BioGRID) [PMID 26496610]; TTR (HPRD) [PMID 15174051]; UBE3A (IntAct) [PMID 29426014]; UPF1 (HPRD) [PMID 15174051].